Organism: Homo sapiens
Source: Harmonizome dataset GO Biological Process Annotations 2015
Set type: biological process

Genes (29):
- COL14A1 (collagen type XIV alpha 1 chain)
- PLN (phospholamban)
- DSG2 (desmoglein 2)
- ALDH1A2 (aldehyde dehydrogenase 1 family member A2)
- NRG1 (neuregulin 1)
- GJC1 (gap junction protein gamma 1)
- TBX5 (T-box transcription factor 5)
- SGCG (sarcoglycan gamma)
- MAML1 (mastermind like transcriptional coactivator 1)
- NKX2-5 (NK2 homeobox 5)
- SIN3B (SIN3 transcription regulator family member B)
- NPRL3 (NPR3 like, GATOR1 complex subunit)
- GATA4 (GATA binding protein 4)
- TBX2 (T-box transcription factor 2)
- CDC42 (cell division cycle 42)
- ID2 (inhibitor of DNA binding 2)
- TBX18 (T-box transcription factor 18)
- PPP1R13L (protein phosphatase 1 regulatory subunit 13 like)
- SGCZ (sarcoglycan zeta)
- HSPG2 (heparan sulfate proteoglycan 2)
- CSRP3 (cysteine and glycine rich protein 3)
- SGCD (sarcoglycan delta)
- RBP4 (retinol binding protein 4)
- PTEN (phosphatase and tensin homolog)
- GJA5 (gap junction protein alpha 5)
- NDUFV2 (NADH:ubiquinone oxidoreductase core subunit V2)
- TAFAZZIN (tafazzin, phospholipid-lysophospholipid transacylase)
- MRTFB (myocardin related transcription factor B)
- NOTCH1 (notch receptor 1)

Gene set: cardiac muscle tissue development
The process whose specific outcome is the progression of cardiac muscle over time, from its formation to the mature structure. (Gene Ontology, GO_0048738)
Link: http://amigo.geneontology.org/amigo/term/GO:0048738
